Antiphospholipid Syndrome
Homo sapiens, Harmonizome dataset HuGE Navigator Gene-Phenotype Associations

A hypersensitivity reaction type II disease that is characterized by recurrent venous or arterial thrombosis and/or fetal losses associated with characteristic elevated levels of antibodies directed against membrane anionic phospholipids (anticardiolipin). (Human Disease Ontology, DOID_2988)

Set type: phenotype
Association: gene-phenotype associations by automated GWAS curation
Measurement: genetic association by text-mining

Genes (37):
F5, HLA-DPB1, HLA-DMB, SERPINE1, STAT4, CPB2, MBL2, ANXA5, ITGA2, ITGB3, TNF, HLA-DQB1, VKORC1, GP1BA, FCGR2A, CYP2C9, SERPINB2, TFPI, IL17A, BANK1, CYBA, HLA-DMA, ITGA2B, PTPN22, APOH,
IRF5, FGB, F13A1, HLA-DRB1, SH2B3, NOS3, SELPLG, BLK, ATXN2, HLA-DQA1, F2, MTHFR
